# Adamts5

Organism: Mus musculus
Source: miEAA, miRTarBase mature

microRNAs (4):
mmu-miR-1192 mmu-miR-181a-5p mmu-miR-3065-5p mmu-miR-495-3p
